bronchial bud
Homo sapiens, Harmonizome dataset TISSUES Text-mining Tissue Protein Expression Evidence Scores

An outgrowth from the stem bronchus giving rise to the air passages of its respective pulmonary lobe. (BRENDA Tissue and Enzyme Source Ontology, BTO_0001641)

Set type: tissue
Association: protein-tissue associations from automated text-mining of biomedical literature
Measurement: association by text-mining

Genes (8):
LMNA FUT4 NKX2-1 MUC1 SYP NCAM1 PGR ACP3
